# Cancer cell, Undefined, Lymphoma

Organism: Homo sapiens
Source: CellMarker 2.0
Tissue: Undefined
Condition: Lymphoma

Marker genes (1):
- PTK7 (protein tyrosine kinase 7 (inactive)): experiment (PMID 30948809)

Cell Ontology: CL:0001064
Papers: Low-cost thermophoretic profiling of extracellular-vesicle surface proteins for the early detection and classification of cancers. Nature biomedical engineering 2019 (PMID 30948809)
